Organism: Mus musculus (genes given as human orthologs)
Source: Harmonizome dataset MPO Gene-Phenotype Associations
Set type: phenotype
Association: gene-phenotype associations from phenotyping studies of knockout mice
Measurement: association by various assays depending on phenotype

Genes (270):
A4GNT, ABI1, ABRA, ACVRL1, ADAM10, ADAMTS12, ADGRA2, ADM, AGER, AGTR2, AHR, AIP, ALDH1A2, AMOT, ANGPT1, ANGPT2, ANGPTL4, ANXA1, ANXA2, APH1A, ARAP3, ARHGEF15, ARHGEF4, ARID3B, ARNT,
ATE1, ATF2, B4GALT1, BIRC6, BMP4, BMP5, BRAF, C1GALT1, CACNA1C, CCDC88A, CCL13, CCM2, CCM2L, CCN1, CCN2, CD151, CD44, CD47, CDH5, CHD7, CHM, CHRD, CLIC4, CREBBP, CRHR2,
CTSS, CXADR, CXCL12, CXCR3, CXCR4, DCBLD2, DICER1, DLL4, DSTN, ECE1, EDN1, EDNRA, EFNB2, EGFL7, ELN, ELP1, ENG, EPAS1, EPHA2, EPHB4, EPO, EPOR, ERG, ESAM, ETV2,
F11R, FBLN5, FBXW7, FGF8, FLNA, FLNB, FLT1, FLT4, FN1, FOLH1, FOXC1, FOXC2, FOXH1, FOXO1, FURIN, FZD4, G6PD, GBX2, GIPC1, GLI3, GNA13, GPC3, GPR4, H2AX, HAND2,
HDAC7, HIF1A, HLA-DQB1, HOXA13, HPGD, HPSE, HSPG2, ICAM1, IDH2, IFNGR1, IL12RB2, IL1A, IL1B, ISL1, ITGA5, ITGB3, ITGB4, ITGB8, KAT6A, KAT7, KDR, KLF15, KLF5, KRIT1, LEF1,
LEMD3, LMO2, LTBP1, MAP2K1, MAP3K3, MAP3K7, MAPK14, MAPK7, MB, MED1, MED24, MEF2C, MEIS1, MFGE8, MIB1, MMP13, MMP14, MMP2, MMP9, MPI, MRTFB, MYB, MYC, MYCN, MYH11,
MYH9, MYO18B, MYOCD, NCF1, NGFR, NKX2-5, NOS2, NOS3, NOSTRIN, NOTCH1, NOTCH3, NR2F2, NRARP, NRP1, NUMB, OVOL2, PAM, PARVA, PAX3, PCSK5, PDGFRB, PFKM, PGF, PIK3CA, PIP5K1C,
PITX2, PKNOX1, PLAT, PLAUR, PLD1, PLEKHG5, PLG, PLXND1, PNPLA6, POGLUT1, PPP3R1, PRDM1, PRDM6, PSEN1, PTGER4, PTGS2, PTH, PTK2, PTK2B, PTPN12, PTPRB, PTPRJ, PXN, QKI, RAC2,
RAMP2, RAP1A, RASIP1, RBPJ, RDH10, RECK, RIPPLY3, RNF7, ROBO4, RORA, RRAS, RUNX1, RUNX2, RXRA, S1PR1, S1PR2, SCX, SDC4, SEMA5A, SERPINE1, SERPINF1, SHARPIN, SHC1, SLCO2A1, SMAD2,
SMAD5, SMAD7, SMARCA4, SOX4, SPP1, STARD13, STK11, STRAP, TAL1, TBX1, TBX18, TBX2, TBX4, TBX6, TBXT, TDG, TEK, TERC, TFAP2A, TFAP2B, TGFB2, TGFBR1, THBS1, THBS2, TIE1,
TIMP3, TLL1, TLR2, TLR4, TMEM100, TP53, TTN, UBP1, UBR5, VASH1, VASH2, VAV3, VEGFA, VEZF1, VHL, VIM, WASF2, WNK1, ZFP36L1, ZMIZ1

Gene list: abnormal angiogenesis
aberrant process of blood vessel formation and the subsequent remodeling process; does not refer to the initial establishment of the vascular network (Mammalian Phenotype Ontology, MP_0000260)
Link: http://www.informatics.jax.org/searches/Phat.cgi?id=MP:0000260
